# muscle cell of leg muscle of leg

Organism: Drosophila melanogaster
Source: Alliance of Genome Resources curated wild-type expression

Muscle cell that is part of a leg muscle of leg.

Genes expressed here (9):
- Act79B (Actin 79B): (pharate adult stage P12, in situ reporter) PMID:2499492; (pharate adult stage P11(ii), in situ reporter) PMID:2499492; 15 more
- Cyt-b5-r (Cytochrome b5-related): (pharate adult stage P11, RNA in situ) PMID:2549511
- nrv1 (nervana 1): (adult stage, in situ reporter) PMID:10452950
- Octbeta2R (Octopamine beta2 receptor): (adult stage, in situ reporter) PMID:25743690
- Oamb (Octopamine receptor in mushroom bodies): (adult stage, in situ reporter) PMID:25743690
- dsx (doublesex): (adult stage, in situ reporter) PMID:20454565; (adult stage, in situ reporter) PMID:24991959
- Mhc (Myosin heavy chain): (adult stage, transcript expression) PMID:2116987; (adult stage, in situ reporter) PMID:18691185; 3 more
- Zasp66 (Z band alternatively spliced PDZ-motif protein 66): (adult stage, immunohistochemistry) PMID:31123042
- RyR (Ryanodine receptor): (adult stage, RNA in situ) PMID:1338312

Identifier: FBbt:00003318
Parent terms: is a muscle cell of adult leg muscle; part of leg muscle of leg
